HP_TETRAPLEGIA
Homo sapiens, MSigDB 2026.2.Hs, Human Phenotype Ontology

Tetraplegia. Paralysis of all four limbs, and trunk of the body below the level of an associated injury to the spinal cord. The etiology of quadriplegia is similar to that of paraplegia except that the lesion is in the cervical spinal cord rather than in the thoracic or lumbar segments of the spinal cord. [https://orcid.org/0000-0002-0736-9199]

Exact source: HP:0002445

Members (52):
AIFM1, ALDH18A1, ALS2, ARHGEF15, ARSA, ARX, ATP1A2, ATP1A3, ATP5F1A, ATP5F1D, ATP5F1E, ATP5MK, ATP5PO, ATPAF2, BCAP31, BCAS3, BUB1B, CACNA1S, COL4A2, CRELD1, DOLK, DPYD, EEFSEC, FDXR, FGFR1,
GABRA3, GALC, HIVEP2, IFIH1, KCNJ18, KCNT1, KRAS, MC2R, MRAP, MT-ATP6, MT-ATP8, NADK2, NDUFA8, NIT1, NNT, PAFAH1B1, PIGA, PNKP, PRF1, PRPS1, RANBP2, STAR, TBCD, TFG, THAP11,
TRAPPC2L, TXNRD2
